# cellular calcium ion homeostasis (GO:0006874)

Organism: Danio rerio
Source: FishEnrichr library GO Biological Process GeneRIF
Set type: genes linked to the term through PubMed papers that mention both

Genes (10):
ap1b1, atp1a1a.1, atp1a1a.2, atp1a1a.5, enpp1, entpd1, gcm2, panx1a, piezo1, trpv6
